# cellular response to UV-B

Organism: Dictyostelium discoideum
Source: Gene Ontology annotations
Aspect: biological process
Evidence codes: IEA electronic annotation

Any process that results in a change in state or activity of a cell (in terms of movement, secretion, enzyme production, gene expression, etc.) as a result of a UV-B radiation stimulus. UV-B radiation (UV-B light) spans the wavelengths 280 to 315 nm.

Genes annotated directly (1):
- DDB_G0268826 (hypothetical protein): involved in, IEA

Identifier: GO:0071493
Synonyms: cellular response to medium wave ultraviolet light stimulus; cellular response to medium wave ultraviolet radiation stimulus; cellular response to UV-B light stimulus; cellular response to UV-B radiation stimulus; cellular response to UVB light stimulus; cellular response to UVB radiation stimulus
Parent terms: is a response to UV-B; is a cellular response to UV
